Organism: Sus scrofa
Source: Gene Ontology annotations
Aspect: biological process
Evidence codes: IBA biological aspect of ancestor

Genes annotated directly (3):
- LAPTM4A (lysosomal protein transmembrane 4 alpha): involved in, IBA
- LAPTM4B (lysosomal protein transmembrane 4 beta): involved in, IBA
- LAPTM5 (lysosomal protein transmembrane 5): involved in, IBA

GO term: regulation of lysosomal membrane permeability
Any process that modulates the frequency, rate or extent of the passage or uptake of molecules by the lysosomal membrane.
Identifier: GO:0097213
Synonyms: regulation of lysosome membrane permeability
Parent terms: is a regulation of membrane permeability
Child terms with annotated genes: positive regulation of lysosomal membrane permeability (1)
